# Lamp5+ GABAergic Neuron CL0000617

Organism: Homo sapiens
Source: Enrichr library Azimuth Cell Types 2021
Set type: marker genes of a cell type
Resource: https://azimuth.hubmapconsortium.org/

Genes (10):
EYA4 FBXL7 FGF13 GRIA4 LAMP5 MYO16 PRELID2 PTCHD4 PTPRT RELN
